Gene set: Oral lichen planus
Species: Homo sapiens
Database: Enrichr library Rare Diseases GeneRIF Gene Lists
Set type: genes associated with a disease
Resource: https://www.ncbi.nlm.nih.gov/gene/about-generif

Genes (155):
TLR1, CXCL8, PTGS2, HMGB1, BUB1B, IL9, MYC, PRF1, EGF, TACR1, LGALS9, IGFBP4, TRPA1, MIR375, SDC1, DEFB1, NGFR, CYP2C19, TLR4, CEACAM1, CDK6, MAP1LC3B, SOCS1, PDCD1LG2, TNFRSF1B,
MIR155, IL10, TP53, MIR21, PDPN, FAS, MIR137, MIR146A, SUMO1, CCL2, DEFB103B, DNMT3A, TLR9, BSG, CD38, CD44, TGFB1, FCGR2A, PIK3R1, CYP1A2, KLRC1, FCGR3B, MMP7, CYP2D6, AKT1,
CXCL10, CD14, SMAD7, DNMT3B, IL1RN, BAX, CXCR3, HRH4, MMP1, RARRES2, PCNA, HIF1A, FOXP3, SELPLG, MMP2, CAV1, CDKN2A, MBL2, CCL5, CKS1B, CXCL12, CD274, ATP1B1, MTOR, MIR29A,
TERT, KRT2, ERBB2, NGF, CASP8, TLR3, CXCL1, IL1B, COL4A2, RIPK1, MIR214, CPEB3, TRPV1, NTRK1, MIR27B, IL6, SPP1, IFNG, VEGFA, ALDH1A1, NRP2, DEFB4A, TNF, IL18, CIITA,
KRT14, TAC1, MDM2, CD40, FLG2, TOP2A, SELE, MIR125B1, GZMB, EGFR, CD27, MIR26A1, DNMT1, FASLG, TGFBR2, NFKB1, ICAM1, TLR2, HLA-DRA, DDIT4, RELA, MMP14, MTHFR, ACVRL1, ABCG2,
CCND1, KRT19, CYP2C9, MPO, TGFBR1, IL17A, IL1A, CCR2, KRT10, TRAF2, TIMP2, IL4, ADAMTS7, CASP3, CD24, KLF5, FLG, BCL2, FCGR2B, MIR203A, PDCD1, KRT13, IL12A, IL2, FCAR,
CCR5, CD86, LTA, SLC6A4, CDK4
